# autosomal recessive limb-girdle muscular dystrophy type 2B

Organism: Drosophila melanogaster
Source: Alliance of Genome Resources disease annotations
Evidence codes: IEA electronic annotation

An autosomal recessive limb-girdle muscular dystrophy that has material basis in homozygous or compound heterozygous mutation in the gene encoding the skeletal muscle protein dysferlin (DYSF) on chromosome 2p13.

Associated genes (2):
- Hr96 (Hormone receptor-like in 96): marker via orthology, IEA based on VDR (Hsa)
- mfr (misfire): implicated via orthology, IEA based on DYSF (Hsa), Dysf (Mmu)

Identifier: DOID:0110276
Synonyms: LGMD2B; LGMD3; limb-girdle muscular dystrophy due to dysferlin deficiency; LIMB-GIRDLE MUSCULAR DYSTROPHY, TYPE 2B; Muscular dystrophy, limb-girdle, type 3
Parent terms: is a autosomal recessive limb-girdle muscular dystrophy
